microRNA set: GO0008138 protein tyrosine serine threonine phosphatase activity
Species: Mus musculus
Database: miEAA, miRWalk GO mature

microRNAs (21):
mmu-let-7b-5p, mmu-miR-101a-3p, mmu-miR-124-3p, mmu-miR-17-5p, mmu-miR-181a-5p, mmu-miR-18a-5p, mmu-miR-19b-3p, mmu-miR-205-5p, mmu-miR-20a-5p, mmu-miR-214-3p, mmu-miR-216a-5p, mmu-miR-217-5p, mmu-miR-21a-5p, mmu-miR-223-3p, mmu-miR-297a-5p, mmu-miR-29b-3p, mmu-miR-340-5p, mmu-miR-362-5p, mmu-miR-486a-5p, mmu-miR-7b-5p, mmu-miR-9-5p
